Transcription factor: FEV (FEV transcription factor, ETS family member)
Species: Homo sapiens
Database: ChEA3 tissue library, lymphatic
Content: genes co-expressed with the factor in samples of this tissue

Co-expressed genes (300):
IGHV3-41 GRAMD4P4 BMPR1AP2 PNMA6A GRAMD4P2 SLC6A21P MINDY4 SAMD7 AL162151.3 DSCR8 TLX2 BMPR1AP1 RP11-379K17.9 DQX1 RP11-30H9.1 RP11-578O24.2 IGKV1D-12 GPR160 CTA-714B7.4 RP11-810K23.7 RP11-356M20.1 CNTNAP1 HNF1B TMPRSS6 RP11-341D18.5
RBMY1D TSKS NIBAN3 AL589743.1 INPP5J COX7BP1 HOXD12 NAPSA RP11-379K17.2 RP11-132J14.3 ICAM5 LHFPL3 CXADRP3 IQCF6 PKN3 PRDM15 PITX1 H2AB1 CCDC182 RTL4 DSCR4 MT1H RP11-533K9.3 OR4Q1P KLHL6
HMCN2 MSGN1 BMPR1A PPP4R4 LRRN4 AP002414.1 AC090945.1 DRC9 OR8G7P NT5DC2 TRPM4 CCR10 GGT4P PHF21B HOMER2P1 CTD-2331H12.5 IGLVIVOR22-1 GEN1 AP000362.1 RUVBL1 RP11-528A10.1 RP11-393B14.2 AC006987.4 PLAC1 RP11-288C17.1
KCNK1 ASPNAT MAGEA9 FEM1AP1 XK NAPSB KRT8P30 WASF3 ACP3 CTSLP6 SNX18P2 POTEI SPIB ISL2 MYO7A RIMS3 RP11-203P23.2 HMBS CTAGE16P RP11-554D14.2 GOT2 RRP9 FECH AC006987.6 AACSP1
FHOD3 DUSP5P1 RP11-366M4.8 RP11-288C17.3 DGKG RP13-177J6.3 ARHGAP42P2 BEX3 NECTIN1 AC016577.1 EVPL TMA16 PKP3 RAD51AP2 ERVV-1 CARMIL3 POTEM SLC2A5 IGHD2-2 HMX3 DUSP13B TTLL12 RNF183 ABHD14B RP11-249C24.12
PRAMEF34P DMD MAGEB1 OR8B8 GU182357.5 POLD1 CRYBA2 AC009237.11 RP11-1134I14.2 OR6S1 SERBP1P4 RPS3AP54 ENDOV PCSK1N DUSP15 TAAR8 PPFIA3 KCNC3 HLA-DRB9 FEM1AP4 CPXM1 DCAF12 ERVV-2 ODC1 SMS
ZNF320 TNP2 COL27A1 RP11-173M1.5 FAM25C RP11-536C10.20 NME1 RARRES2P2 CSPG5 AQP12A OR7E96P OR8B4 NPM3 NKX6-1 CAD PSMD3 GPATCH4 THNSL2 OR8G3 TTBK1 RP11-72M10.4 MNMIP1 GSG1L DNAJC6 IGLJ1
IMPDH1P6 COMP OR52J3 STYXL2 IMPDH2 PRAMEF13 TRIM53AP ELOVL7 SMKR1 PLPPR5 RP11-554D14.4 C1orf21 CXADRP2 GFRA3 AP1S1 POTEB PFKM JPT2 AC016700.4 KLK4 RP11-548K12.2 HMGB3P12 SULT6B1 UGT2B24P RP11-554D14.3
RP11-599B13.9 ANKRD13B MAGEF1 UAP1 ARHGAP42P1 CARTPT TMEM125 TNFRSF13B RP11-140C18.2 EFNB3 CTC-534B23.1 IRF4 NCAPD3 PACSIN2 CLDN12 AC018865.11 MAGEA2B C1orf116 IL4R TARDBPP2 SPDEF CCKAR RP11-471N19.1 DLAT FADS2
ACACA RAB6D RP11-726G23.12 SORD AQP12B TRIM49D2 CLDN8 DBI ZNF580 WSB2 DUX4L9 NCOR1P2 AMD1 PLA2G1B PEX10 NKX3-1 PTF1A FTHL18P SLC35F2 ACSL3 POU2AF3 YEATS2 CTRB2 PNLIPRP2 KLK3
ENDOD1 CTRB1 CPA2 SYCN GCG CELA3A DPEP1 CEL CPA1 ABCC4 CLPS INS UGT2B28 AC104389.1 LIMCH1 OR52E4 TRIM36 HIVEP3 HES6 OR51C1 CYP4F27P RBPJL GP2 DEFB126 TRIM49D1
FOXL2 REG3G TRIM53BP TFDP1 KLK2 IPO4 RP11-573D15.1 RP6-149D17.1 RP11-566K19.8 MAOA GAD1 IL12A HBG1 SERPINI2 CHGA TMEM52 CTC-756D1.1 IGF2 HBZ MT1G OR8G5 MBOAT2 GAGE13 PRSS1 PGBD4P8
